# PMC8236887-Table 1.XLSX-Up-co-DEGs-Supplementary Table 1 The Up-Regulated Consensus DEGs

Organism: Homo sapiens
Source: Enrichr library Rummagene signatures
Set type: gene sets mined from supplementary tables of open-access papers
Resource: https://rummagene.com/

Labelled up (175):
ABLIM1, AEBP1, AFF1, AHNAK, ANGPT1, ANKRD40, ARHGEF10, ARMC3, ASPH, ATP10D, B2M, BAZ2B, C1QTNF5, CAPN2, CASC3, CAVIN1, CD109, CD44, CD99, CDC14A, CHST5, CHST6, CLDN15, CLK1, COLEC12,
CRB2, CSRP1, CTDSP2, DDB2, DDR1, DVL2, ECHDC2, EEF2K, EFHD1, ELOVL5, EMP1, EMP3, ENAH, EPS8, ERBIN, FMNL2, FMO2, FOXJ1, FRYL, GAB1, GFAP, GNA12, GNA13, GNG12, GPRC5B,
GRAMD2B, HBP1, HPS5, ID3, IFITM2, IFITM3, IL13RA1, IL16, IL6ST, INHBB, IQGAP1, ITGB8, ITPKB, KIAA1958, KIF5B, KLF2, KLHL24, KTN1, LAMP2, LAPTM4A, LMNA, LPIN1, LRRC8A, MACF1, MAML2,
MAN2A1, MAP3K20, MFRP, MID1IP1, MSN, MSRB3, MT1X, MT2A, MTMR10, MTUS1, MXI1, NAP1L1, NAV2, NEBL, NFATC3, NFIA, OGFRL1, OSBPL11, P2RX7, PALLD, PARP14, PARP4, PBXIP1, PCBP2, PDGFRB,
PGF, PHF2, PHF21A, PKN2, PLCD1, PLSCR4, PLXNB1, PMP22, POGLUT3, POGZ, PPP1R13L, PRKX, PRKY, PSD2, PTTG1IP, RAB31, RASL12, RASSF8, RBL2, RBM6, REV3L, RFX2, RFX4, RIN2, RPS27,
RPS28, SAFB2, SASH1, SBF2, SCAMP2, SEC14L4, SMAD4, SMARCC1, SNAP23, SORBS1, SPAG9, SPEN, SRGAP1, SRRM2, STAT5A, SWAP70, SYTL4, TCF12, TCF7L2, TGFB2, THOC2, TJP1, TJP2, TMED10, TMEM43,
TNFRSF1A, TNRC6A, TNRC6B, TNS1, TNS2, TOB1, TPD52L1, TRIM56, TRIP10, TTC17, TUG1, USP54, VPS13C, WWOX, WWTR1, YAP1, ZBTB20, ZBTB34, ZCCHC8, ZDHHC2, ZFP36L1, ZFP36L2, ZIC2, ZNF638, ZNF652

Study: PMC8236887
